developmentprogression
Homo sapiens, Harmonizome dataset GeneRIF Biological Term Annotations

Set type: biological term
Association: gene-biological term associations from literature-supported statements describing functions of genes
Measurement: association by literature curation

Genes (12):
BGLAP, CXCL12, CXCR4, FZD10, HTRA1, HTRA2, HTRA3, IL18, PCGF2, SELE, SELL, SELP
